# slc40a1

Organism: Homo sapiens
Source: Harmonizome dataset GeneRIF Biological Term Annotations
Set type: biological term
Association: gene-biological term associations from literature-supported statements describing functions of genes
Measurement: association by literature curation

solute carrier family 40 (iron-regulated transporter), member 1. The protein encoded by this gene is a cell membrane protein that may be involved in iron export from duodenal epithelial cells. Defects in this gene are a cause of hemochromatosis type 4 (HFE4). [provided by RefSeq, Jul 2008] (NCBI Entrez Gene Database, 30061)

Genes (11):
- COL3A1 (collagen type III alpha 1 chain)
- COL5A2 (collagen type V alpha 2 chain)
- TFR2 (transferrin receptor 2)
- ALAS2 (5'-aminolevulinate synthase 2)
- SLC40A1 (solute carrier family 40 member 1)
- HAMP (hepcidin antimicrobial peptide)
- FTL (ferritin light chain)
- MSTN (myostatin)
- HJV (hemojuvelin BMP co-receptor)
- CYBRD1 (cytochrome b reductase 1)
- HFE (homeostatic iron regulator)
